# caudal interpeduncular nucleus

Organism: Mus musculus (genes given as human orthologs)
Source: Harmonizome dataset Allen Brain Atlas Adult Mouse Brain Tissue Gene Expression Profiles
Set type: tissue
Association: gene-tissue associations by differential expression of gene across tissues
Measurement: gene expression by in situ hybridization

High expression (839):
SWSAP1, UBE2J1, BLOC1S4, PDE3A, LDB2, ITGB3BP, TSSK4, CISH, TTC3, DCC, PPP4R1, AP2M1, PPM1A, KLHDC8A, SYNJ1, STARD10, SNRPD2, BMX, PRSS16, ROPN1L, HCAR2, NINJ2, DNLZ, FCF1, PFKM,
ELMO1, PALLD, PLGRKT, CCDC124, SERPINA1, PBDC1, RGN, ST3GAL3, CACYBP, PPP1R3D, TEX11, AMD1, NECAP1, SAMSN1, SPARCL1, CARMIL2, BRMS1L, RTN4IP1, FCER2, NME5, EPHB3, SEMA3E, ATAD3A, ASCL2, GLS,
HGD, RNF152, AGMO, MNS1, USHBP1, LYNX1, USP48, SHCBP1L, PSMB3, WFDC1, ERCC5, PLCH1, MACROH2A2, PLD2, B3GNT4, SLC17A8, SLC30A1, PDHB, CDK15, CLEC12A, CDCA7, OSBPL5, AARS1, CDH23, ADSS1,
ZHX1, ATG9B, GTF3C2, SNX5, PKD1L2, MAPK13, RELA, SDCBP, RTP2, SRGAP3, P2RX2, ANXA4, MFSD2B, HSPA9, FGFR1, DEPTOR, BET1, IRX1, MFAP2, SLC25A13, LEP, CHRNA5, CXCL12, ART5, SERPINB8,
PRDM9, GMPS, DHPS, ATP6V1B2, LRP11, ACRBP, TMEM184B, LRP1B, DPH2, THTPA, CLCA2, STK3, ATM, PLOD1, MYD88, CCNH, C11orf86, ARID1B, VPS18, TFPI, PIK3R4, MAGEE1, NT5C2, HR, MCRIP1,
INSL6, IQCJ, TPI1, PGC, DMAP1, C18orf54, SNX6, SPATA7, NOTCH4, BCDIN3D, SLC16A5, SOX5, TYW5, CLEC4M, EPCAM, TMEM168, DPT, MAP7D3, COTL1, TGIF2LX, TOR1AIP2, PLEKHF2, AP3B1, GNAT2, CNNM2,
COX19, POU2AF3, KLHDC3, CFAP20DC, NDOR1, NDUFB9, HINT2, POLE3, JAK2, IRX2, OR1J1, CSHL1, SMOC1, NANOG, GPR22, SRBD1, SLC6A13, HORMAD1, GRIK1, IL13RA2, ALDH16A1, CREBZF, FPGT, FHIT, IGFBP3,
ITGB5, GHRL, MTHFR, USP24, LMO4, CCDC127, CHRDL1, WWP2, RABEPK, TMEM50B, LIPT1, CYB561D2, ARHGEF6, CCDC71L, SERPINA11, RAB30, YWHAQ, FGF3, HOGA1, PAX7, OSR2, HYAL4, GYS1, SCARB1, MRPL58,
INTS1, TRAPPC5, SLC15A3, EIF3I, ALMS1, GGN, CALR3, TMLHE, IFI35, CNN1, EPHX3, USF2, LRRC18, CCT2, LTBP4, SLC6A12, LDHC, MAFK, TBC1D8B, ALLC, SH3PXD2A, GALM, CNBD2, NDUFB10, MAP3K13,
NATD1, FCER1G, FGD5, BBS4, CD69, VPS4A, ITIH5, RAF1, PHB2, OR4Q3, FIGN, ACSL5, EGFLAM, IPO4, ZNF496, IL36B, OPN1LW, C1D, NUPR1, ELF2, BCKDHB, BRWD1, BTC, CRISPLD2, RPL37,
ALOX12, CRHR1, PTGER4, COLEC12, SRFBP1, CRIP1, RFX7, GPR19, GINS1, TEX36, SPTB, ATP6V1E1, SLC7A11, EBI3, TNIP3, SLC67A1, MICU2, CNTNAP1, PAX3, ITGB6, ALDH1A1, CAPNS1, C11orf87, AGGF1, RPL24,
TTC9, GRHL2, MYOM3, RAB9A, EMG1, DDX25, HSPA4, EGFR, TBX22, PTCHD1, PLEKHB2, NUDT15, GRK4, GFAP, KNG1, SPP1, CTBP1, SPMIP3, LYZ, C1QTNF6, MMACHC, PCMTD1, ZRANB1, CRYBA2, CHCHD5,
RHOC, EMILIN2, CNTRL, PSMG3, BTG4, C14orf93, EIF2B3, GDF9, SPTSSB, VPS29, YWHAE, VPS52, SARDH, NOXA1, FBLIM1, SLC16A12, CFB, FAM193A, OTUD4, NEDD9, SLC7A5, SNRNP25, CYP39A1, MAPK8IP2, KARS1,
ENPP5, GFRA4, DDX3X, MAP3K9, VSTM4, POLK, PHKB, DYNC1H1, GPR55, DNAAF5, MGME1, BMP5, ECH1, PRR5, ST6GALNAC4, LTC4S, MPPED2, OR56A4, WDTC1, LPAR1, MED8, KCNJ16, ZFP3, SPOPL, LCN2,
UBASH3B, LMNA, LMF1, CLDN22, TPRG1L, ZNF567, SLC25A3, NUP210, CERS3, SLC6A1, VWF, TTC29, C1S, NIPSNAP2, PAICS, SPMAP1, BNIP3L, DCDC2, FAM8A1, ACP7, PUF60, GRN, SPMIP9, KIF18A, SLC25A43,
AKT1, SMPDL3B, OMP, VSNL1, PRR5L, PPCDC, CA3, SHOC2, CSTB, EDEM1, SLC25A24, OR13J1, ENTPD3, UBQLN3, HLA-DQA1, RNF144A, LRRC14B, UBL5, MEGF6, KLF4, NID1, ZDHHC5, TMEM45B, HSPA4L, GPR142,
BLVRA, RASSF1, BTK, CPA1, SPMAP2L, RORC, RAB3GAP1, MCM3, P3H1, MLANA, IL1RN, GPER1, CD53, TAS2R7, FAM47A, ERAL1, SLITRK6, NRSN1, UTF1, PLAUR, TTC1, TMEM79, NRIP2, COPS6, DNAAF11,
UGT3A1, TRAPPC2, PNPLA2, USP53, HDAC5, SLC25A11, FHL5, TAS2R16, TSHZ2, SLC33A1, TMEM25, SH2D7, GDAP2, CHRM5, CACNG1, OAT, NUP54, NTSR2, GRK2, RFC4, SLC12A3, OR2C1, SPTLC3, OSER1, FBXL17,
REG3G, ADAMTS2, DNAJC15, FGF1, NSUN6, OR6N1, NKAIN4, ANGPTL7, STK11IP, PLEK, LSM10, RETREG2, HSD17B1, UACA, KCNJ6, DND1, HINT3, EMD, ATP5PF, GFOD1, ACO2, DNAAF2, TMED4, PURG, AMIGO1,
EARS2, GTSE1, MUSTN1, ANKRD52, HTR1A, SLC23A1, LDLRAP1, FCGRT, SLC49A4, DNAJC1, OSGIN1, AKR1D1, HSD17B7, TPH2, EIF4A3, CTSF, FBLN1, SLC24A1, LMAN1L, SCARB2, TCEAL6, PEX14, ETFB, SUV39H2, PDCD6,
SIRT5, SLC38A11, MED19, EXOSC3, SLCO3A1, CYP3A5, NSUN4, GPATCH8, IL31RA, GGACT, GYS2, OR9Q1, MGAT5, PAK1, AQP8, ABCC12, ALKBH3, WTIP, SEPTIN5, IZUMO1, KLRB1, GSC2, IGF1, TNFRSF14, RAD51,
FAM163A, MARVELD1, CCDC32, HNRNPF, IBA57, TMEM273, ASTE1, C4orf51, NOTO, PELO, PI15, TMEM185B, OR4E2, GHRHR, INTS8, ACYP1, NEGR1, AKR1B1, SMC1B, MATN1, ZBP1, DMRT1, VDR, MYL9, MAML3,
UBL7, C2orf42, CERS2, SCARF2, APOBEC3B, CBX2, APBA1, SNAPC4, PRDM2, SLC22A6, IGFBP5, HSD17B10, SLC35A4, HOPX, DYNLT5, SHROOM1, RAB29, DES, CLDN10, RARA, VRK2, ANKRD24, OR5J2, KCNQ4, TSLP,
MINAR1, RAG2, PELI3, CNIH3, CEP20, DOCK11, TASL, CLEC1A, HACD4, ACTA2, LOC728637, SLC2A4, IDH3G, EMC6, EFR3A, CIAO3, AFP, PABPC4L, KIF5A, OR52H1, POLD2, H2BC18, STK39, NDUFAF1, ELAVL3,
SLC6A4, RCAN3, STAT6, MOSPD1, PFKFB2, CPA5, EXOSC7, HECTD2, BTNL9, ZSCAN20, SIPA1L2, BCAN, ZBTB37, MYO5C, RALA, CDC6, INTS3, C6orf118, FAM178B, MPZL3, ITSN1, MCUR1, TMEM258, FLT1, ESRRG,
RPS27A, BCKDK, ITK, VPS50, ITIH2, CSDC2, ADAMTSL4, CACNB2, AP5S1, ZMAT5, SNX33, YTHDF2, TMX2, FIG4, CNTN1, A4GALT, LEFTY1, GGCX, SRD5A1, EBF1, ZNF354A, C1QB, ORC3, SCN7A, PRR18,
GPR132, RPS7, F8, CCKAR, CCDC83, SLC35D4, SLC46A2, ARL2BP, RNF135, KYAT1, SORCS1, DRG2, NDRG3, HECA, APOC2, SLC2A2, SLC29A3, CD81, NDUFS1, CCR2, IER3IP1, ANKRD6, TMEM240, DYRK1A, NRBP1,
FASTKD4, CAPZA1, PPM1D, AASS, ZC2HC1C, PRPF38B, NUP133, PPP6R3, UHRF1, BANF2, EEF1D, SEPTIN3, SPATS2, PAH, HNF4A, PEX5, B3GAT3, ANKMY2, YARS2, MRPS12, STC1, SLC6A3, VPS28, TXNRD2, TEX35,
SLC6A18, VPS35, MIOX, CKAP2L, ORMDL3, CMA1, ERI1, WRNIP1, UBXN2A, GPR179, KLF11, FCRLA, APOOL, CHP1, YAP1, MPPE1, NCKIPSD, DHRS11, NOP9, KMT5C, RSPH14, IRX3, CASP9, CXCR1, SDSL,
EMC9, ATP6V1A, METTL22, RHBDL2, TP53RK, PAK1IP1, RAB43, CMKLR2, NUF2, OPA1, AARSD1, PDLIM2, NTF3, GIMAP4, PHLPP2, NMT1, LOC102723899, PROS1, COQ7, ANXA7, MMAA, NTRK1, HSPE1, SPRR1A, SLC38A4,
CPS1, STAB1, HHAT, CCL19, PCBP3, DDX47, ZNRD2, SLC27A4, SNX10, CCL17, RINT1, USP42, ITGAM, A1CF, SLC12A7, SNAP25, TM4SF20, OASL, SHCBP1, PLA2G4A, HOATZ, DCSTAMP, NFYC, SF3B2, MPO,
ITGB1, OXGR1, ID3, PRDX2, NOTCH3, NLRC4, NAA80, MAP1LC3B, CENPQ, STK4, ARHGAP17, MPDU1, CCNB2, PSMA7, UPK1B, CLEC10A, PLA1A, KEAP1, NEK5, TREM1, AADACL4, DPYSL2, LY86, DAAM2, TRIP11,
GABRA6, USP21, BCL2A1, CFH, PCDHB16, BGN, KCNQ1, MRPL37, ANO9, PBK, BRI3BP, SLC35G2, BST1, ARID1A, AURKA, TGFB1I1, DENND2B, SPRYD3, PPP2R2B, CTIF, CHTF18, SNAPC1, AGFG2, SLC3A1, OR13C8,
DSG4, MAP6, PRKCSH, MAP1S, CCDC77, KMT5B, STPG4, TRAM2, EGF, GPX6, LCTL, PRPH2, APLNR, ZNF865

Low expression (740):
SHLD2, NUDT13, CRTC1, AP1S2, SRSF7, SRSF9, ZMYND10, QTRT1, F2RL3, DUOX1, ZNF507, DRC5, AMBRA1, MSC, DNAH10, MAB21L4, DZIP1L, LPCAT2, ANKRD26, STK35, KRT75, SLC25A14, PHC3, DNAAF3, ZFP92,
SEPHS2, CALHM6, PPDPF, ORMDL2, HRH3, GALK2, CA7, VARS2, ALOXE3, SLC12A9, MNAT1, TIPE2, MCL1, BFSP2, CNOT2, SLC43A3, INSM1, ADIPOR1, ADGRF4, GKN2, HNRNPA2B1, ZIC3, GIT1, S100A1, PSMD11,
PFKFB4, NEK3, RAB38, CEP164, CFAP96, CERS6, TMCO6, DDX28, TAF1C, NKAPL, HARBI1, RO60, EIF5B, RUNDC3B, GAPDHS, CFAP221, RRP9, ARF4, SCO1, MSRB3, NAT14, GPN1, SAXO2, CFAP69, WWC2,
LRP12, EVC2, CEP192, SRA1, DARS2, LYAR, PPP1R3G, RNF146, GPR63, HHIPL1, SEPTIN9, PHF3, PDS5B, ZNF646, TMEM102, IWS1, PRDM15, EXOC3L1, ARL14EPL, GPAT4, IGSF6, GLMN, MTIF3, ZNF335, CSAD,
SOWAHD, SLCO5A1, PHRF1, KAT7, HPD, RBP2, RDM1, IFT22, ZFP36L2, ANKRD45, EIF2A, SLC25A16, HEBP1, KCNS2, HNRNPM, RAD54L2, PKP2, PASK, DRP2, GTSF1, CEP57, PLA2G4D, APEX1, VWC2, REV1,
TRMT44, SAPCD2, ZNF416, HEATR3, SERTAD1, CFAP184, ADAM21, WDR59, TMEM71, CCDC9B, THOC2, ING4, STAC, SMYD5, ATP9A, PHIP, NPM2, DDX46, PPIL4, POR, ARPP19, BCL2L15, ORC2, RNF19A, DNASE2B,
CCDC12, DDX59, RBM41, SF3B5, LRFN4, OR52J3, EHD1, ELP6, GPR12, MED9, WTAP, TTLL8, TIMM9, CIPC, ATF1, MTR, KATNIP, FURIN, TIMM10B, TRIM45, TBC1D22B, TNMD, TACC3, SPATA46, AASDH,
NAAA, SECISBP2, SMARCC1, EYA2, KLF10, TMEM8B, MTDH, LIPK, CNTROB, DDX54, HUS1B, USP15, FABP1, ZGRF1, PRXL2C, TMEM42, ZNF48, RRN3, NPY2R, ADORA2B, POLR2E, WDR76, VEGFC, CFAP107, HPGDS,
B9D1, KLC3, BABAM2, GPBP1L1, QTRT2, ODAD2, FGD4, ATP6V1C1, RP9, CWC27, OAS3, PCNX3, TADA3, CTR9, TUT4, ACSS1, ARB2A, ZNF319, YIPF6, MOS, DCUN1D3, TET3, ITPA, BORCS8, HSF1,
MTERF3, NT5C, PARP2, MRM1, CLMB, CCDC80, FAM228B, ECHDC2, RAP1GAP2, SAP30L, GNRH1, SRL, MMP13, RBMX, PIGA, ZNF775, SP2, UBE3D, FCER1A, RPP25, AREL1, MMD, ZNF787, THADA, ARFRP1,
XPOT, KAT6A, CRKL, DPM1, RIC8A, REV3L, GBP3, NPVF, PYROXD1, LGALSL, ACOX2, EIF1AX, RAB4A, CSE1L, SPIRE2, THSD7A, FLVCR1, ABO, FREY1, RNF181, SLC19A3, IGHMBP2, PMPCA, ANKRD9, KIAA0232,
DGKI, MMP10, CNDP2, RNF133, SLC29A4, NOC4L, PRKCG, POLDIP3, ACR, AP4S1, PSME2, SPOUT1, IGFBPL1, ECD, TNFRSF13B, SERTAD3, BAG4, CHCHD2, RPRD2, ATP5MF-PTCD1, KLF9, NAT10, MLEC, FAM185A, JHY,
VGLL3, ENTREP2, DNAH5, GEMIN8, KLK8, TXNDC9, TWF1, PPP2R2D, KCNK5, CENPK, ARSJ, ZNF287, DUSP28, ROR2, ZBTB33, SH3TC2, USP44, GFOD2, ZNF512B, TEKT5, FBXL9P, TCTN2, KLRG2, EDA2R, CTSG,
TLCD3A, ZDHHC1, NFKBIZ, ATP6V1G3, PXYLP1, CREBBP, ZNF583, FBXL14, TTC13, IL2RA, SNX18, WDR35, PRXL2A, CDK8, C8orf82, TNXB, CPA2, DNAJC28, ADCK2, PPP6R1, MTMR12, GSE1, FCGBP, FAM171A1, TRIM38,
HLA-A, TMEM86A, ZNF580, SUN1, TFDP1, SELENOO, EGR2, RASGEF1A, CA11, CFAP100, COG7, CDC40, MOB3C, CTBP2, CARF, ST8SIA2, LYPD6, WDFY1, FGF9, CAMK1, MLIP, FBXW10, USP13, GPBP1, TCP1,
MPHOSPH10, APOH, SPX, SMARCE1, SLC45A4, MDGA2, RPL7L1, FYRD1, SDHAF2, RAB39B, CCDC60, WDR54, PATL1, BRPF1, TEPSIN, WDR17, TWNK, DCTN6, HOMER3, DHRS9, SEC23IP, GPR39, PTK6, PIK3CB, SPATA19,
PPP1R14B, PPP4R2, TINAG, GPR139, SATB2, RIPK1, TOPBP1, IMP4, ERICH6B, USP36, CBL, NAT9, DNAI3, HIRA, MRPL52, GPR137C, C11orf68, MAGI3, TET1, SKA1, PHACTR2, ANKS1A, OARD1, CKMT2, LYPLA2,
CCDC187, DDX21, PNCK, NOL8, GFY, F13B, ADAM7, EP300, TATDN1, EIF4E, UBTD1, SCUBE2, GLP2R, CDK12, DSC1, TUT7, GPSM1, SLC15A5, SRCAP, UBR1, MAPK15, LALBA, PRR14L, IFNA4, FLT4,
ZNF235, APOA1, RAB26, GPRC6A, DUSP18, FBRSL1, WDR48, NXT1, STAP1, S100A14, STX7, SLC60A2, SNUPN, MROH9, STAG3, JPH1, CENPI, LRIG3, LTBR, KCNS3, IKBKG, GNA12, IRF2BPL, RTBDN, SPIN4,
VIPAS39, H2AJ, RAPGEF1, RANBP17, RAB5B, GABBR1, NSMCE3, HDAC9, FAM124A, PIWIL2, DSCAM, DIMT1, DSG1, PGM5, NFATC4, SUN5, FAM120A, DDHD2, ITPRIPL1, ROMO1, RBBP4, HOXC10, TREH, CRTAM, NXPH3,
MLLT10, ODF1, WDR45B, TREM2, TOX4, PI16, WASF3, KCTD13, UBXN2B, USP30, VASN, ZNF668, SEZ6L, UROS, HMGXB4, DIPK1B, SERPINB7, NRTN, PITX3, CAPN13, DDX27, TRIM65, ADGRF2P, SLC12A5, NAF1,
SHISA5, CHD9, FCGR1A, ZNF839, PFKFB1, RAI2, PSPN, NHLRC3, GBGT1, TIMMDC1, SCUBE1, NOL4, GAREM1, PKIB, SSX2IP, MAGI2, TIMM13, MYO9B, BUD23, LIMD2, R3HCC1L, WARS2, DDX18, TRUB1, CDK6,
MAPRE3, SHANK3, LHX6, PHF13, EVI5, ZNF560, STK38, VPS41, IFT20, ADAD1, CCDC148, PEBP4, HELZ, AGPS, MARK3, RIBC1, DNAJC14, DHX57, PRPF39, TTI2, ZGPAT, ROBO3, ZFP82, NUDT11, ZNF322,
KCNA3, PSRC1, SACK1A, NAA40, LRRFIP1, SYTL1, PINX1, PPFIBP1, TEX2, WDR91, TUSC1, AFG2A, SUGCT, NQO1, NEIL2, STK24, MYOF, HK2, ENKUR, SP8, SUGP2, REM2, FOXK1, SCAMP2, GPR107,
RPS19BP1, PELP1, B4GALNT3, PHF2, PTPN23, ZNF236, NSUN7, GNB1, ATXN3, DDX20, ZZEF1, ACVR1B, CARNMT1, C1orf146, TM2D1, BNC2, TBCCD1, SPHK2, TUFT1, TSNAXIP1, NIT1, ABCE1, SNIP1, TMEM266, XRN1,
EID2, GNAI1, PDCD10, C3orf62, ARV1, KREMEN2, JAK1, MOCS3, RAB8B, ORAI2, RNF126, QTMAN, NDUFS4, IHH, TRMT1L, IRAG2, GDPD1, CDC42BPB, TMX3, HFE, PLXNA1, RNF103, UVSSA, GULP1, RPF1,
SNX25, LRRC36, SQLE, KIF6, TTLL11, ATL2, UNC13D, WSCD2, TIMM21, JAZF1, SLC36A3, CEP95, NEK7, ZC3H18, RIMS1, PLCB1, FKBP8, ABCB8, MTMR3, LAPTM4B, CDC42SE2, RP2, TCEANC2, PXDN, BCL7A,
MGA, MRPS33, LKAAEAR1, LOC728763, NUP188, HIF1AN, PTPRR, CCDC159, PRKDC, EPOP, PRSS36, TNFSF14, MLYCD, PLEKHG4, KPNA2, ST3GAL2, ZC3H7B, TMEM131, POLE4, INTS6, SLC26A9, TCF20, PRRG4, PRP4K, DACT2,
C15orf40, YKT6, ADAM10, VAMP3, LTV1, CACNG3, OLFM4, SPOCK1, BTBD7, CTDSPL, YJU2B, CDKL3, METTL5, ELOVL7, ALKBH5, TSC1, MAK16, DBX2, TMEM132D, TFRC, MPV17, HBP1, NSD1, SLK, PTPRE,
FCRL1, ZNF354C, CCDC9, NUDT7, PLEKHA4, SYNGR1, PSMD13, KRT36, OXTR, C6orf163, MOGS, CCR9, ARL6IP5, LMTK2, MET
